GO term: phosphoglycerate kinase activity
Species: Schizosaccharomyces pombe
Database: Gene Ontology annotations
Description: Catalysis of the reaction: 3-phospho-D-glycerate + ATP = 3-phospho-D-glyceroyl phosphate + ADP + H+.
Identifier: GO:0004618
Parent terms: is a kinase activity; is a phosphotransferase activity, carboxyl group as acceptor
Aspect: molecular function
Evidence codes: IBA biological aspect of ancestor; IEA electronic annotation; ISS sequence or structural similarity

Genes annotated directly (1):
- pgk1 (phosphoglycerate kinase Pgk1): enables, IEA; ISS; IBA
